# hsa-miR-105

Organism: Homo sapiens
Source: Harmonizome dataset TargetScan Predicted Conserved microRNA Targets
Set type: microRNA
Association: target gene-microRNA associations predicted using conserved miRNA seed sequences
Measurement: association by computational motif search

Genes (474):
RAB2A, FLRT2, SUZ12, SLC31A1, EIF4A2, ATAD2B, KRT1, SNX4, INA, TFCP2, EPHA4, MRAP2, CAB39, KHDC4, RNASE4, CELF1, PIK3IP1, ADCY9, TATDN3, BCAT1, SIN3A, GPAM, FNIP1, TLK1, POLL,
THOC1, ZNRF2, YRDC, PAXBP1, ITGA6, R3HDM1, EIF4G2, CHRNA1, FGL2, VCL, SLC5A1, PRKAB2, HNRNPK, APOOL, ZIC3, SNIP1, FYB2, BMP2K, REST, CDK9, KRAS, AP1S3, FMO1, CBL, USP15,
BICRAL, MAP3K8, ZNF41, CHCHD1, UBE2K, PANX1, NCAPG, FAM120A, CAMK2G, HP1BP3, BNIP2, PSMD5, KLF12, TMEM97, KCTD9, MTCH2, TM9SF2, ZC3H6, CERS6, EME1, BARX2, RBM41, PCYOX1, LDLRAD3, MBTPS2,
POU4F1, PCMTD1, H3-3B, PLEKHA6, GNG2, FOXK1, SLC12A8, ACSL3, ENPP1, GRID1, MYLIP, SPA17, SSH2, TJP1, TIMM17A, MRPS25, CLDN9, CREB5, RAPGEF2, AP3M1, EP400, GABARAPL2, COPS8, ARHGEF7, PRDM2,
UBE2E1, ZDHHC22, DGKE, LY75, ZDBF2, TM9SF3, TULP4, MCC, PRKD1, POU2F1, GPR65, BCL11B, GABRA2, ISY1-RAB43, AMOT, RAB43, CDKN1B, TSKU, AGO1, BTBD1, BCL2L11, GRPEL2, LDOC1, XIAP, RIPOR2,
ZNF704, H3-3A, KIF14, ZBTB11, NCOA1, RAB5B, PSMC3IP, CAMTA1, CTDSPL, GRB2, CTCF, SPOCK1, TRA2B, XYLT1, MEF2C, SLC12A2, LIMCH1, STRIP2, RERG, SPIN1, ERBB4, TMEFF2, PRDM8, VSIR, DTHD1,
ACVR2A, SEPTIN14, PAX6, LMO7, TIPARP, PDE7B, CYP19A1, NYAP2, SEC62, SPATS2L, DENND6A, MORF4L2, RASSF3, TCF4, SLITRK4, ACTG1, ST8SIA3, NEDD4L, SENP7, RAB27A, ZFPM2, RFXAP, SLC39A14, PGRMC2, SYT1,
CISD1, COL5A2, ARK2N, HLF, CMTM3, ARHGEF9, CDK12, PTPRG, MED1, ETV1, BRD3, RAB1B, FAM135B, MARCHF1, TMED10, RUNX1, SP8, TEAD1, PDE1B, RAP2C, PER1, SRGAP1, FAM53C, PROK2, PTPRE,
CCT4, PBX1, MIER1, CRK, ESRP1, CETN2, ERLIN1, TP53INP2, UVRAG, BCORL1, S100A14, DUSP4, TMEM178B, RB1CC1, SHC3, YAF2, GNAL, RBM12, LRTOMT, HPSE, CCDC88A, NBEA, GPCPD1, PACSIN1, SEL1L,
FGF23, PTTG1IP, KATNBL1, YTHDF3, GRIPAP1, F13A1, C3orf80, CDK14, FRAS1, PAN3, TPM3, WDR5, RBP5, CPM, QSOX2, TBCEL, CERT1, SOS1, FZD7, TMF1, NRIP1, SMARCA5, HEATR5A, SDK2, PCYT1B,
POPDC1, PHF12, DNAJB7, SAXO6, SSPN, TNFRSF12A, IGF1, PPP1R3B, BCL2L2, MXI1, PIK3C2B, FAM222B, KALRN, MGAT4B, IGSF11, TIMP2, NECAP1, BCL10, ZEB1, ZFHX4, KIAA0408, NAA50, HMGB1, CISD3, KLHL3,
ELF2, ENC1, CMTM4, DCANP1, B3GNT9, SNTB1, HSPA5, NHS, AMOTL2, RGS21, RERE, NCOR1, MICAL2, NAP1L3, EYA3, SRSF3, BCAR1, TSHZ2, VPS37A, CCT3, NCOR2, SETD5, VANGL2, ATP8A1, DDX52,
RNF220, SMAD2, AGFG2, SZRD1, TMX1, ZDHHC3, EXTL2, ZFR, NAP1L1, TTC31, ZBTB43, PRKD3, DENND5B, BHLHE41, SOCS7, YPEL2, LASP1, PLCXD3, FMOD, CBX3, IRF2BPL, PDIA6, HCFC1, UBE2D2, FOXJ3,
SIKE1, SP3, GPR12, HNRNPD, ICA1L, CASK, FUT9, MTDH, ZNF521, HS3ST4, KCNH1, QTRT2, ARRDC3, SPTSSA, C1orf52, HTR2C, HTR2A, INHBB, USP46, MCTS1, CDC27, ABTB3, CEP63, PTPRB, CCDC141,
PURA, PLXNA2, SAR1B, ACSL6, UNC5C, ELAVL4, SMARCAD1, ANKRD52, ADAMTS17, ZNF853, PPP1CB, SLC23A2, SPTY2D1, GPR85, ARK2C, ZNF423, KIAA1217, TRPM7, WDR82, HYCC2, VTA1, OLA1, SLC7A1, BAZ2A, GID4,
NFYA, MAPKBP1, TBL1XR1, KPNA4, ARL8A, WDTC1, NABP1, SCAI, DYRK2, ANKRD44, CELF2, TMED5, CBX5, INPP5F, USP31, USP2, SAMD8, ZBTB46, TLL1, BRWD3, ZNF398, ADAMTS5, GRIA2, ATF7, NFIA,
PRELID3B, UBA6, NEO1, MATR3, GABRB3, EVI5, TRAF3, ERLIN2, PRP4K, ALG9, MDM4, ESRRG, GNL3L, SDC3, SLAIN2, GRB10, LIN54, SMG1, YIPF5, AFF3, THRB, NFS1, KLHL5, RAP2B, SORT1,
TOR1AIP2, NSD1, TMEM182, DCUN1D4, MEF2D, ELAVL1, MTMR3, DCLK1, TRABD2B, TMEM242, PEG10, C17orf75, RPRD1A, SORL1, RAB14, GDF11, SBNO1, FAIM2, CACNA1E, PCSK1, PEX26, PRKAA2, SP1, LRRC8B, ANTXR2,
EIF5, PDE4D, PURB, SMAD4, ZNHIT6, FECH, GOSR1, SMC1A, COPS2, TMEM26, FBXL18, RBM8A, SLC25A53, RAB22A, BNC2, DUSP19, ADAT2, ONECUT2, MCTP2, TAF8, PALM2AKAP2, CSRNP3, MSRB3, RAB3B

Link: http://www.targetscan.org/cgi-bin/targetscan/vert_70/targetscan.cgi?mirg=hsa-miR-105
